Gene set: Regulation of MITF-M-dependent genes involved in cell cycle and proliferation
Species: Homo sapiens
Database: Harmonizome dataset Reactome Pathways 2024
Link: https://reactome.org/PathwayBrowser/#/R-HSA-9825892
Set type: pathway
Association: protein-pathway associations from curated pathways
Measurement: association by literature curation

Genes (17):
CCNB1, CCND1, CDK2, CDKN1A, CDKN2A, CTNNB1, HDAC1, HINT1, LEF1, MET, MITF, PLK1, SIN3A, TBX2, TCF7, TCF7L1, TCF7L2
